von Willebrand factor, type D domain
Homo sapiens, Enrichr library InterPro Domains 2019

Set type: genes whose proteins contain a domain or belong to a family
Resource: https://www.ebi.ac.uk/interpro/

Genes (17):
- BMPER (BMP binding endothelial regulator)
- FCGBP (Fc gamma binding protein)
- KCP (kielin cysteine rich BMP regulator)
- MUC19 (mucin 19, oligomeric (gene/pseudogene))
- MUC2 (mucin 2, oligomeric mucus/gel-forming)
- MUC4 (mucin 4, cell surface associated)
- MUC5AC (mucin 5AC, oligomeric mucus/gel-forming)
- MUC5B (mucin 5B, oligomeric mucus/gel-forming)
- MUC6 (mucin 6, oligomeric mucus/gel-forming (gene/pseudogene))
- OTOG (otogelin)
- OTOGL (otogelin like)
- SSPOP (SCO-spondin, pseudogene)
- SUSD2 (sushi domain containing 2)
- TECTA (tectorin alpha)
- VWDE (von Willebrand factor D and EGF domains)
- VWF (von Willebrand factor)
- ZAN (zonadhesin)
